# conjugation with cellular fusion

Organism: Candida albicans SC5314
Source: Gene Ontology annotations
Aspect: biological process
Evidence codes: IBA biological aspect of ancestor; IEA electronic annotation

A conjugation process that results in the union of cellular and genetic information from compatible mating types. An example of this process is found in Saccharomyces cerevisiae.

Genes annotated directly: acts upstream of or within, IEA (6):
- CAALFM_C703860WA (proteinase B)
- CSC25 (Ras family guanine nucleotide exchange factor)
- HST6 (ATP-binding cassette alpha-factor transporter)
- HST7 (mitogen-activated protein kinase kinase)
- RAS1 (Ras family GTPase)
- RBP1 (peptidylprolyl isomerase)

Genes annotated directly: involved in, IBA (5):
BEM1 CAALFM_C106320WA CHS5 FIG1 FUS1

Further genes annotated to more specific terms (28):
MDS3, STE4, C6_01020W_A, CST5, FAR1, USO5, SLM2, STE18, NIP100, MFALPHA, CAALFM_C111250WA, VPS22, CEK2, ENG1, PFY1, CAALFM_CR01180WA, STE2, STE3, XOG1, ACF2, CAALFM_C114060WA, KAR3, CEK1, KAR5, CAG1,
JEM1, CAALFM_C401950WA, MYO2

Identifier: GO:0000747
Parent terms: is a sexual reproduction
Child terms with annotated genes: karyogamy involved in conjugation with cellular fusion (7); nuclear migration involved in conjugation with cellular fusion (2); cell morphogenesis involved in conjugation with cellular fusion (3); cytogamy (5); pheromone response MAPK cascade (12); mating projection tip cell wall disassembly (4)
